Torasemide
Homo sapiens, DSigDB

Evidence: approved drug, PubChem bioassay activity

Targets (6):
- CYP1A2 (cytochrome P450 family 1 subfamily A member 2)
- CYP2C19 (cytochrome P450 family 2 subfamily C member 19)
- CYP2C9 (cytochrome P450 family 2 subfamily C member 9)
- CYP2D6 (cytochrome P450 family 2 subfamily D member 6 (gene/pseudogene))
- CYP3A4 (cytochrome P450 family 3 subfamily A member 4): Potency 12.5893 uM
- SLC12A1 (solute carrier family 12 member 1)
